Transcription factor: STAT3 (signal transducer and activator of transcription 3)
Species: Homo sapiens
Database: ChEA3, Enrichr query co-occurrence library
Content: the 300 genes that most often appear with the factor in gene lists submitted for enrichment analysis

Co-occurring genes (298):
STAT1, NCOA3, FOS, CDKN1A, JUN, EGR1, MYC, IRF1, ICAM1, CEBPB, VIM, HIF1A, BHLHE40, SOCS3, NFKBIA, CD44, PXDN, JUNB, B2M, DDR2, TRAF3, NFKB1, CCND1, ACTB, CTDSP2,
ANXA2, KLF6, MYH9, HOOK2, SMAD3, FN1, EGFR, TNFRSF1A, MCL1, THBS1, HSPA5, IFITM3, HSPA8, TXNIP, BCL6, LMNA, HSPB1, ANXA1, PRNP, CTNNB1, EPRS1, ZFP36, ATF3, TGM2, CCL2,
NAMPT, CXCL10, SGK1, DUSP12, AHNAK, TP53, RELA, NOTCH1, DDIT4, VEGFA, JAK1, MSN, HSP90AA1, TAGLN2, SQSTM1, MAPK1, BTG2, AURKB, PIK3R1, GBP2, STAT5A, ACTN1, NFE2L2, SEC14L2, APP,
BCL3, IL6ST, SOD2, LDHA, IQGAP1, ETS1, TGFBR2, POLR1G, LITAF, ZFP36L1, RUNX1, NR3C1, SERPINE1, HMOX1, FOXO3, FOSL2, TNFAIP3, CEBPD, ITGB1, PSMB8, DNPEP, KLF4, IGF1R, GRN, MTCH1,
CLIC4, EZR, STAT2, LGALS3BP, CCND2, UBC, CTSB, PDPK1, GAPDH, MYD88, VCL, FLNB, PRKCSH, IRF9, SLC38A1, FTH1, MVP, XBP1P1, YWHAZ, HSP90AB1, GADD45A, LRIG1, PKN1, TIMP1, LYN,
HOOK1, LGALS1, CLTC, FLNA, CTSD, JAK2, GADD45B, NFIL3, PKM, STAT5B, ANXA5, GNPDA1, CLU, DLEC1, LGALS3, S100A10, PTPN1, NDRG1, BTG1, SDC4, PTGS2, ALDOA, FASN, SLC2A1, EP300,
LONP1, HSP90B1, FOXO1, IER3, CAV1, SP1, TFRC, AKT1, TUBB2A, PSMB9, GSN, ITM2C, DUSP6, ACTG1, RHOB, TGFB1, CD74, HSPD1, ABCA1, CXXC1, CALR, C3, NFKB2, TGFBI, NFKBIZ,
JUND, IRF7, IRF8, MRPS7, TAPBP, GLUL, COL4A1, FYN, CXCR4, MT2A, RHOA, PRKCD, PTEN, PFKFB3, CCN2, EPAS1, PABPC1, IFIT3, CD47, MAPK14, LDLR, TIMP2, S100A6, DDX5, ISG15,
SPARC, TINAGL1, COL1A1, FKBP5, ENO1, TIMP3, CTNNA1, TCF7L2, CD9, ETS2, BCL2, CFLAR, APOE, TRIB1, GNAI2, EFNA2, ARPC1B, CSTB, IL1B, TUBB6, CDK6, ATF4, DPYSL2, TPM1, S100A11,
TNC, CTSC, P4HB, PGK1, EEF2, ATP1A1, LASP1, ARID5B, LAMP2, RNASE1, IRS2, ID2, SOX4, NPM1, TOP2A, BCL2L1, CFL1, IFITM2, WDR1, EEF1A1, CREB1, RB1, ACTN4, BAG3, FZR1,
CAVIN1, TUBA1A, GSK3B, ZYX, MMP2, TLN1, NOTCH2, PML, PRKAR1A, ERRFI1, GNAS, SLC3A2, RTN4, MAPK3, PCNA, MDM2, TOX4, WARS1, MRPS12, IFNGR1, CTSS, PLAUR, ACLY, IGFBP3, MAP4K4,
PSME1, KPNB1, CCND3, CCN1, SRC, PARP1, C1D, STAT6, ATP2A2, PPARG, PDCD4, PPP1R15A, CLIC1, SMAD4, FGFR1, SMARCA4, CITED2, PLSCR1, HNRNPA2B1, PARP14, SHC1, ARF4, SAMHD1
